HOXA7 (homeobox A7)
Homo sapiens, ChEA3 tissue library, upper GI

Content: genes co-expressed with the factor in samples of this tissue

Co-expressed genes (300):
ST13P10, RPL36P16, GAPDHP72, SLC5A10, RPL7P7, DACT3, ARGFX, RADX, AC079834.1, SS18L1, GGT8P, RP11-597G23.1, RPL17P50, RPL23AP55, RPL7AP33, CNN2P9, CLMP, COL9A1, INHCAP, RP11-271C24.3, AC093642.5, MADCAM1, RP11-45P15.2, RPL30P3, Z83313.1,
AC011742.5, USP9YP12, RPL17P3, RPS3AP23, NKX2-3, SNRPD2P1, GPAT2, FAM86GP, MAGEE2, ZNF554, PPIAP13, NOA1, CTD-2533K21.1, RP11-6K23.1, RP11-674I16.2, RP11-466F5.9, RP11-47G4.1, USP29, LAMTOR5P1, RPL41P2, AC007283.4, CCT4P2, TLK2P1, RP3-522D1.2, CTC-209L16.1,
RP11-508N12.3, RP4-728D4.3, MRPL22, AGAP4, KRT8P15, RPL35AP19, LL0XNC01-116E7.5, NPFF, AADACL3, RP11-290L7.3, RPSAP49, POFUT2, LRRC17, KIRREL2, USP9YP30, NTN5, RP11-747H12.5, RPL35P2, C22orf39, LANCL2, AC005019.2, C18orf63, RPS7P15, RP3-393E18.1, ST7,
RP1-96H9.5, PLA2G15, THAP5, UVSSA, P3H3, RP3-403A15.1, NT5C3AP1, IZUMO2, PCDHB15, RPL23P11, ADAMTS19, NAF1, NUP37, ADRB3, TOGARAM1, SPIN1, PCDHB3, FBXL7, RP11-92K2.2, COL26A1, RPL14P3, CDK14, CYP27C1, RUFY1, RP11-476B13.2,
TMPRSS15, GPR143, SNRPCP13, KCNN3, RP11-468H14.1, NDUFA9P1, PCDHB7, TARS3, LOXL2, RBM4B, RPSAP10, RPSAP14, RPL21P111, TAF11, CPED1, SHOX2, ZNF962P, SPNS1, HOXB4, CEP164P1, AC005363.9, AC000095.12, SOHLH2, RPL23P10, SH2D6,
AKR1B1, AMER3, RAB15, RPL23AP65, RHOBTB3, EEF1B2P3, RP5-1118D24.2, CDH12P2, RP11-532L16.1, JMJD8, KLHL27, NOP56P2, CTD-2666L21.2, KCNJ13, EEF1B2P4, RP1-296G17.3, RPL32P33, RPS19, RPL21P133, PRR3, RP11-95P9.1, WDR55, ZNF469, CATSPER3, BDNF,
SNAPC1, H2BC20P, RPL27, RNF4, NBR2, TIMM23B, CD248, H1-10, ZNF461, CLUHP3, RP11-705C15.2, ZKSCAN8P1, CFL1P1, RPL7P49, SNRNP48, NR2F2, RPS3AP25, PTN, TATDN1P1, SDR16C6P, PARGP1, NLRP1, CTD-2021A8.3, TCF21, FMC1,
DHFR2, AC007325.1, POLN, SNCAIP, RPS27P20, TXNL1, ATF7, CCDC175, C12orf43, ABCB7, TFPI2, TRIM5, RHD, HERC5, NAAA, HCN1, RRP7BP, RP4-635E18.9, RPL37A, CSAD, RPS17P2, RIN1, RP11-492M23.2, PPP3CB, RPL18,
PKN2, RPS3AP5, RBM28, RP11-592N21.1, B3GALNT1P1, MTMR14, ZNF248, ATP8B3, PRIM2, DUXAP7, SKA1, COQ3, CCNT2, RPS25, AC025335.1, COQ5, TLR10, RP11-29H23.5, ZNF345, EPB41L2, TAS2R4, RP11-25H11.1, ATAD5, PFN1P2, POLR2H,
FTH1P5, RPS23, TBC1D19, TMC7, SNX2, RPL23AP96, CH17-248H7.3, ROR2, GPR141, ARGFXP2, RP11-3K24.1, VASN, RP11-1267H10.2, FBXO3, HOXB7, ZNF529, FAM86B1, MRGPRX3, LIMS2, GTF2H2B, CH17-13I23.3, SNAI2, GANC, AKR1E2, LRRC3B,
FAM90A2P, AC159540.14, OR7E5P, GABPB1, VIPR2, PCGF3, TENT2, RPS27AP2, TRIL, ZNF785, RPL31P28, ZDHHC17, CRISPLD1, APBA2, AC113404.1, ROBO2, RPS21, AQP11, CTC-451P13.1, BAHCC1, RPS27P23, CDADC1, MZB1, CFHR1, CACNG8,
WDR73, RPL18P10, RP11-464D20.2, ITIH4, CTD-3131K8.1, SPRN, RPL37P2, EML4, ZNF43, BLOC1S5, NALCN, KATNA1, RPL24P8, ZNF428, ZNF473, DLEU1, CH17-164J11.1, TMEM35B, BARX1, RP11-314A20.1, RP11-330L19.2, FIP1L1, HOXA5, GARIN2, FXYD6-FXYD2
